Drugs and their targets in the Therapeutic Target Database (DSigDB)
Organism: Homo sapiens
Each line gives the genes, then the name.

inhibitor of ANPEP, MARS -> METHIONINE PHOSPHINATE
inhibitor of AOC1 -> DIMINAZENE
antagonist of CCR2; drug s of CCR2; inhibitor of AOC1, NOS2 -> aminoguanidine
inhibitor of AOC3 -> Topa quinone
inhibitor of AOC3 -> clonidine
inhibitor of AOX1; drug s of AOX1 -> 3-Hydroxy-4-methoxybenzaldehyde
inhibitor of CDC25A, AOX1; drug s of AOX1 -> menadione
inhibitor of AOX1 -> Benzamidine hydrochloride
modulator of APH1B; drug s of APH1B -> 870843-42-8
inhibitor of APH1B, PSEN1, PSEN2 -> CHEMBL378672
inhibitor of APH1B, PSEN1, PSEN2 -> CHEMBL379434
inhibitor of APH1B, PSEN1, PSEN2 -> CHEMBL212678
inhibitor of APH1B, PSEN1, PSEN2 -> CHEMBL212055
drug s of APOB -> Mipomersen sodium
inhibitor of APOH, ALOX5; drug s of APOH -> Quinacrine azide
inhibitor of APP -> CHEMBL204414
inhibitor of APP -> CHEMBL224064
inhibitor of APP -> CHEMBL205512
inhibitor of APP -> CHEMBL204873
inhibitor of APP -> CHEMBL388844
inhibitor of APP -> CHEMBL205824
inhibitor of APP -> 2-(4-Amino-phenyl)-benzofuran-5-ol
inhibitor of APP -> CHEMBL205899
inhibitor of APP -> Dehydrozingerone
inhibitor of APP -> 2,5-bis(4-methoxyphenyl)thiophene
inhibitor of APP -> CHEMBL205403
inhibitor of APP -> CHEMBL381731
inhibitor of APP -> 2-(4-DIMETHYLAMINOPHENYL)-6-IODO-4-CHROMENONE
inhibitor of APP -> CHEMBL208456
inhibitor of APP -> lamine
inhibitor of APP -> CHEMBL93124
inhibitor of APP -> SB-13
inhibitor of APP -> CHEMBL382007
inhibitor of APP -> CHEMBL203320
inhibitor of APP -> CHEMBL208212
inhibitor of APP -> CHEMBL383116
inhibitor of APP -> CHEMBL208457
inhibitor of APP -> CHEMBL224643
inhibitor of APP -> CHEMBL204829
drug s of APP -> Florbetapir
